Organism: Homo sapiens
Source: Gene Ontology annotations
Aspect: biological process
Evidence codes: IBA biological aspect of ancestor; IDA direct assay; IEA electronic annotation; IMP mutant phenotype; ISS sequence or structural similarity; NAS non-traceable author statement

Genes annotated directly (8):
- ADCYAP1 (adenylate cyclase activating polypeptide 1): involved in, ISS
- DRD2 (dopamine receptor D2): involved in, ISS
- GABBR1 (gamma-aminobutyric acid type B receptor subunit 1): involved in, IEA
- GHRH: acts upstream of or within, IDA PMID:3008329 | involved in, NAS PMID:11773624; IMP PMID:15538933; IDA PMID:18329818; IDA (part of multicellular organism growth) PMID:8421089
- GHRHR: involved in, NAS PMID:11773624; IEA
- GHRL (ghrelin and obestatin prepropeptide): involved in, IDA PMID:12566947; IDA PMID:18329818; IBA; IEA
- ITSN1 (intersectin 1): involved in, IEA
- SELENOT (selenoprotein T): involved in, ISS; IEA

GO term: positive regulation of growth hormone secretion
Any process that increases the frequency, rate or extent of the regulated release of growth hormone from a cell.
Identifier: GO:0060124
Parent terms: is a regulation of growth hormone secretion; is a positive regulation of peptide hormone secretion
Regulates: positively regulates growth hormone secretion
